# regulation of centriole replication

Organism: Homo sapiens
Source: Harmonizome dataset GO Biological Process Annotations 2025
Set type: biological process
Association: gene-biological process associations from curated gene annotations
Measurement: association by literature curation

Any process that modulates the frequency, rate or extent of the formation of a daughter centriole of an existing centriole. (Gene Ontology, GO_0046599)

Genes (20):
- ALMS1 (ALMS1 centrosome and basal body associated protein)
- BRCA1 (BRCA1 DNA repair associated)
- C10orf90 (chromosome 10 open reading frame 90)
- CDK5RAP2 (CDK5 regulatory subunit associated protein 2)
- CEP295 (centrosomal protein 295)
- CEP295NL (CEP295 N-terminal like)
- CEP76 (centrosomal protein 76)
- CPAP (centrosome assembly and centriole elongation protein)
- KAT2A (lysine acetyltransferase 2A)
- KAT2B (lysine acetyltransferase 2B)
- NPM1 (nucleophosmin 1)
- NUP62 (nucleoporin 62)
- PLK2 (polo like kinase 2)
- PLK4 (polo like kinase 4)
- RBM14-RBM4 (RBM14-RBM4 readthrough)
- SASS6 (SAS-6 centriolar assembly protein)
- SAXO6 (stabilizer of axonemal microtubules 6)
- SPICE1 (spindle and centriole associated protein 1)
- STIL (STIL centriolar assembly protein)
- TRIM37 (tripartite motif containing 37)

Link: http://amigo.geneontology.org/amigo/term/GO:0046599
